Phenotype: resistance to chemicals: increased (2-(2-amino-3-methoxyphenyl)chromen-4-one)
Species: Saccharomyces cerevisiae S288C
Database: Saccharomyces Genome Database phenotype annotations
Parent terms: is a resistance to chemicals: increased

Genes whose perturbation gives this phenotype (1):
- NBP2 (adaptor protein NBP2): null, heterozygous diploid, growth in liquid medium PMID:23531409
